CDH5
Homo sapiens, Harmonizome dataset Pathway Commons Protein-Protein Interactions

cadherin 5, type 2 (vascular endothelium). This gene is a classical cadherin from the cadherin superfamily and is located in a six-cadherin cluster in a region on the long arm of chromosome 16 that is involved in loss of heterozygosity events in breast and prostate cancer. The encoded protein is a calcium-dependent cell-cell adhesion glycoprotein comprised of five extracellular cadherin repeats, a transmembrane region and a highly conserved cytoplasmic tail. Functioning as a classic cadherin by imparting to cells the ability to adhere in a homophilic manner, the protein may play an important role in endothelial cell biology through control of the cohesion and organization of the intercellular junctions. An alternative splice variant has been described but its full length sequence has not been determined. [provided by RefSeq, Jul 2008] (NCBI Entrez Gene Database, 1003)

Link: http://www.ncbi.nlm.nih.gov/gene/1003
Set type: interacting protein
Association: protein-protein associations from low-throughput or high-throughput protein-protein interaction data
Measurement: association by data aggregation

Genes (42):
FER, PTPN1, CSNK2A2, CTNND2, PTPN11, WARS1, EGFR, FYN, PAK1, FGB, PARD6G, JUP, CSK, DSP, P2RX4, PTPRJ, CSNK2A1, PAK2, ERBB2, SMG1, CTNND1, EPHA2, KDR, TJP1, F2RL2,
PAK3, ERBB3, VIM, PARD6A, CSNK2B, PTPRB, CTNNBIP1, CTNNA1, P2RX6, CTNNB1, SHC1, ERBB4, PKP4, FGA, RHOA, SRC, PARD3
